FOXK2
Homo sapiens, Enrichr library BioPlex 2017

Set type: proteins that physically interact with the named protein or belong to its complex
Resource: http://bioplex.hms.harvard.edu/

Genes (17):
TULP3 DVL3 RBBP7 SINHCAF TFAP4 IRF2 ZBTB39 PDGFRB KANSL1 GPS2 TP63 ZNF428 TNFRSF1A IKZF1 AHCYL2 HDAC1 CPD
